# Ovarian papillary adenocarcinoma

Organism: Homo sapiens
Source: Human Phenotype Ontology gene annotations

The presence of a papillary adenocarcinoma of the ovary.

Genes with this phenotype in their diseases (7):
- PRKN (parkin RBR E3 ubiquitin protein ligase): ovarian cancer (OMIM:167000)
- CTNNB1 (catenin beta 1): ovarian cancer (OMIM:167000)
- ERBB2 (erb-b2 receptor tyrosine kinase 2): ovarian cancer (OMIM:167000)
- PIK3CA (phosphatidylinositol-4,5-bisphosphate 3-kinase catalytic subunit alpha): ovarian cancer (OMIM:167000)
- AKT1 (AKT serine/threonine kinase 1): ovarian cancer (OMIM:167000)
- CDH1 (cadherin 1): ovarian cancer (OMIM:167000)
- OPCML (opioid binding protein/cell adhesion molecule like): ovarian cancer (OMIM:167000)

Identifier: HP:0006774
Parent terms: is a Ovarian neoplasm
